# retinoic acid metabolic process

Organism: Bos taurus
Source: Gene Ontology annotations
Aspect: biological process
Evidence codes: IBA biological aspect of ancestor; IEA electronic annotation; ISS sequence or structural similarity

The chemical reactions and pathways involving retinoic acid, one of the three components that makes up vitamin A.

Genes annotated directly (7):
- ALDH8A1 (aldehyde dehydrogenase 8 family member A1): involved in, IBA; IEA; ISS
- ADH7 (alcohol dehydrogenase 7 (class IV), mu or sigma polypeptide): involved in, IBA
- ALDH1A3 (aldehyde dehydrogenase 1 family member A3): involved in, IEA
- ADH1C (alcohol dehydrogenase 1C (class I), gamma polypeptide): involved in, IBA
- ALDH1A2 (aldehyde dehydrogenase 1 family member A2): involved in, IEA
- CYP26A1 (cytochrome P450 family 26 subfamily A member 1): involved in, IEA
- CYP26B1 (cytochrome P450 family 26 subfamily B member 1): involved in, ISS; IEA

Further genes annotated to more specific terms (6):
ALDH1A1, CYP26C1, CYP2W1, DHRS3, DHRS9, RBP1

Identifier: GO:0042573
Synonyms: retinoic acid metabolism; vitamin A1 acid metabolic process; vitamin A1 acid metabolism
Parent terms: is a retinoid metabolic process; is a monocarboxylic acid metabolic process; is a hormone metabolic process
Child terms with annotated genes: retinoic acid biosynthetic process (6); retinoic acid catabolic process (4); 9-cis-retinoic acid metabolic process (4)
